TERB1 (telomere repeat binding bouquet formation protein 1)
Homo sapiens, ChEA3 tissue library, hematopoietic

Content: genes co-expressed with the factor in samples of this tissue

Co-expressed genes (300):
USHBP1, TRIM73, NPFFR1, CHST6, CA5A, PDE4C, KCNH6, TACC2, PROSER3, HAMP, TSLIG3C, RIMS2, PLPP2, ZNF554, DISP2, ZBTB8B, ONECUT3, LASP1NB, ZNF843, KIR3DX1, SSTR2, DRAXIN, AC073065.3, MOGAT3, GGT6,
ZNF716, PRKN, ADIPOQ, MDS2, CPT1C, MOBP, ZNF713, HCAR1, WNT9B, GTF2IRD1, ARHGEF4, DENND2C, TMC7, ZNF382, SLC19A4P, TSPAN10, GEMIN6, TCF23, FBXO48, DOCK8-AS1, ZNF793, SYNPO2L, FBXW10, FBLIM1, DACT3,
TLCD2, C5AR2, CFAP221, DENND2A, RBM22P2, ZBTB8A, FAM227A, TEX9, MEIOC, SLC13A4, ZNF114, RND1, ADGRF1, ERBB2, LGI1, SLC29A4, FGFR2, MARVELD3, DNAL1, MPLKIP, CYP4F8, MYO15A, TMEM130, ADAMTS4, CATSPERG,
PCDHB1, UQCRHL, HAP1, CNDP1, ASPA, WTIP, ZFR2, PKD1L2, ZNF774, ADAM29, GREB1, SPIRE2, PRSS27, IZUMO2, BMPR1A, MRPS17P1, CA6, SVOP, SAMD5, BCAS4, SLC1A6, SCRG1, KSR2, AL354828.1, CFAP74,
PSPN, SHISA9, PLA2G4C, ADAMTSL3, CCR4, MAS1, GTF2IRD2, YWHAQP5, KB-1980E6.2, GLB1L3, SCN3B, RP11-484L7.1, RP11-455G16.1, RBFOX3, SCIN, PTGIS, PPP1R13L, OPRD1, MALL, CA14, CHST5, TFAP4, SLC24A2, MANSC1, HUNK,
TMEM134, OPA3, CAMK2B, MAPT, CFAP251, STMND1, ACADL, P2RX5-TAX1BP3, SULT2A1, AC092933.4, GALNT16, CCDC27, RILPL1, SLC28A2, SLC1A2, ZNF385C, PCDHA9, C2orf92, RSPH10B, CYP3A43, RNF207, RP11-286N22.8, CCDC30, RSPH10B2, SLC16A10,
RP11-15G8.1, LRRC74B, CACNA1A, ANKS4B, KCNK3, NOS1, STRA6, SMAGP, CIART, VSTM4, FBXO27, FER1L4, CYP2B6, ARPIN, SOX13, FFAR4, KCTD19, LRRC74BNL, A2ML1, HERC2P8, GALR1, TNFRSF9, AC009967.3, WDR31, LINC03042,
ANKS1B, TYRO3, RERG, HERC2P5, NMNAT1, INKA2, ATP6V0D2, ETFBKMT, L2HGDH, DMC1, MYH7B, ZNF283, HINFP, CNKSR3, FITM2, CTRC, SMIM31, AC008132.13, DDX25, RP11-124D2.7, PRR27, RP11-382D8.5, CATSPERB, MTRFR, BEND2,
CIBAR1P2, PTGR2, MAST1, IYD, GDA, PTPN3, CCDC40, CCDC198, SLC51A, PYGM, MAGI2, CCL16, GPR157, SLC52A1, RP11-307A17.2, SLC35E3, ESYT3, RAB36, PPP5D1P, TIPE3, ZNF556, REEP2, RFTN2, COLEC12, RP11-467J12.4,
KCNJ6, ZNF519, TINAGL1, CYP27C1, RP1-296G17.3, KLB, CFAP92, CX3CL1, ZFP42, SIM2, MOCS3, EMP2, INTU, CLCN2, DSG3, RP11-111M22.2, LRRC10, TIGD1, SLC14A2, RPLP0P2, TMPRSS4, AGMAT, ZDHHC8BP, MGAT4C, SCD5,
SHOX, CEACAM19, RP1L1, CYP4F11, ASB18, SLC36A2, RHBG, SLC25A16, RP13-130D24.1, EML1, PCDHA5, SAG, KLC3, CTD-2554C21.2, ACTR3C, ZNF674, GHR, LIPG, SLITRK2, PCDHGA5, ZNF483, DLEC1, HELB, ZNF969P, CATIP,
MTA3, EFCAB12, DNAH7, FFAR2, HSD17B2, COL9A1, OAZ3, HES2, TMEM239, MAPK8IP2, ACOT11, CCBE1, AC110926.4, IFT22, SPATA6L, PCDHB9, CYP2B7P, AC005281.1, AL354828.2, BCAS3, ZNF200, HSD11B1L, KCNJ5, PGBD5, BICRA
